Compounds and their targets, Probes & Drugs
Organism: Homo sapiens
Each line gives the genes, then the name.

SCN9A (biochemical pActivity 6.15; cellular pActivity 6.15) -> PD189750
SCN9A (biochemical pActivity 6.15; cellular pActivity 6.15); SCN5A (biochemical pActivity 4.77; cellular pActivity 4.77); KCNH2 (cellular pActivity 5.09) -> PD189741
SCN9A (biochemical pActivity 6.15; cellular pActivity 6.15); SCN5A (biochemical pActivity 5.51; cellular pActivity 5.51) -> PD191846
SCN9A (biochemical pActivity 6.15; cellular pActivity 6.16) -> PD189796
SCN9A (biochemical pActivity 6.16) -> PD189422
SCN9A (biochemical pActivity 6.16) -> PD191052
SCN9A (biochemical pActivity 6.16; cellular pActivity 6.16) -> PD192244
SCN9A (biochemical pActivity 6.16; cellular pActivity 6.16) -> PD192254
SCN9A (biochemical pActivity 6.17) -> PD190546
SCN9A (biochemical pActivity 6.17) -> PD190662
SCN9A (biochemical pActivity 6.17) -> PD190914
SCN9A (biochemical pActivity 6.17; cellular pActivity 6.17) -> PD191777
SCN9A (biochemical pActivity 6.17; cellular pActivity 6.17) -> PD192411
SCN9A (biochemical pActivity 6.18) -> PD189571
SCN9A (biochemical pActivity 6.18) -> PD189575
SCN9A (biochemical pActivity 6.18) -> PD190545
SCN9A (biochemical pActivity 6.18) -> PD190767
SCN9A (biochemical pActivity 6.18) -> PD191051
SCN9A (biochemical pActivity 6.18; cellular pActivity 6.18) -> PD191773
SCN9A (biochemical pActivity 6.18; cellular pActivity 6.18); SCN5A (biochemical pActivity 5.51; cellular pActivity 5.51) -> PD191835
SCN9A (biochemical pActivity 6.19) -> PD189348
SCN9A (biochemical pActivity 6.19; cellular pActivity 6.19) -> PD191779
SCN9A (biochemical pActivity 6.19; cellular pActivity 6.19) -> PD192305
SCN9A (biochemical pActivity 6.1; cellular pActivity 6.1) -> PD190068
SCN9A (biochemical pActivity 6.1; cellular pActivity 6.1) -> PD192245
SCN9A (biochemical pActivity 6.1; cellular pActivity 6.1); SCN5A (biochemical pActivity 4.54; cellular pActivity 4.54) -> PD192229
SCN9A (biochemical pActivity 6.1; cellular pActivity 6.1); SCN5A (biochemical pActivity 4.78) -> PD191950
SCN9A (biochemical pActivity 6.1; cellular pActivity 6.1); SCN5A (biochemical pActivity 5.0; cellular pActivity 5.0) -> PD190291
SCN9A (biochemical pActivity 6.2) -> PD191176
SCN9A (biochemical pActivity 6.2) -> PD191402
SCN9A (biochemical pActivity 6.21) -> PD189198
SCN9A (biochemical pActivity 6.21) -> PD190661
SCN9A (biochemical pActivity 6.21; cellular pActivity 6.21) -> PD189748
SCN9A (biochemical pActivity 6.21; cellular pActivity 6.21) -> PD191791
SCN9A (biochemical pActivity 6.21; cellular pActivity 6.21) -> PD191842
SCN9A (biochemical pActivity 6.21; cellular pActivity 6.21); SCN5A (biochemical pActivity 4.86; cellular pActivity 4.86) -> PD189976
SCN9A (biochemical pActivity 6.22) -> PD190543
SCN9A (biochemical pActivity 6.22) -> PD190660
SCN9A (biochemical pActivity 6.22; cellular pActivity 6.22) -> PD190052
SCN9A (biochemical pActivity 6.22; cellular pActivity 6.22); KCNH2 (cellular pActivity 6.36) -> PD190062
